Organism: Caenorhabditis elegans
Source: Alliance of Genome Resources disease annotations
Evidence codes: IEA electronic annotation

Associated genes (1):
- dbl-1 (Protein dbl-1): implicated via orthology, IEA based on BMP4 (Hsa)

Disease: syndromic microphthalmia 6
A syndromic microphthalmia characterized by clinical anophthalmia or microphthalmia, retinal dystrophy, and/or myopia, associated in some cases with cerebral anomalies that has material basis in heterozygous mutation in the BMP4 gene on chromosome 14q22.2.
Identifier: DOID:0111805
Synonyms: Anophthalmia, Clinical, With Micrognathia, Malformed Ears, Digital Anomalies, And Abnormal External Genitalia; Bakrania-Ragge syndrome; BMP4-RELATED SYNDROMIC MICROPHTHALMIA; MCOPS6; Microphthalmia And Pituitary Anomalies; microphthalmia with brain and digit anomalies
Parent terms: is a autosomal dominant disease; is a syndromic microphthalmia; is a Urogenital Abnormalities; is a Congenital Limb Deformities; is a Nervous System Malformations
